Compound: PD119476
Species: Homo sapiens
Database: Probes & Drugs

Targets (7):
- EGLN1 (egl-9 family hypoxia inducible factor 1): biochemical pActivity 4.37
- KDM6B (lysine demethylase 6B): biochemical pActivity 5.96
- KDM5C (lysine demethylase 5C): cellular pActivity 5.72
- FOLH1 (folate hydrolase 1): biochemical pActivity 4.37
- KDM4E (lysine demethylase 4E): biochemical pActivity 6.4
- KDM2A (lysine demethylase 2A): biochemical pActivity 6.37
- PHF8 (PHD finger protein 8): biochemical pActivity 5.77
